# viral infectious disease

Organism: Drosophila melanogaster
Source: Alliance of Genome Resources disease annotations
Evidence codes: IEA electronic annotation

A disease by infectious agent that results in infection, has material basis in Viruses.

Associated genes (29):
- cact (cactus): implicated via orthology, IEA based on NFKBIA (Hsa)
- Cat (Catalase): marker via orthology, IEA based on CAT (Hsa)
- CatB (Catalase B): marker via orthology, IEA based on CAT (Hsa)
- cd (cardinal): marker via orthology, IEA based on MPO (Hsa)
- CG10211 (uncharacterized protein): marker via orthology, IEA based on MPO (Hsa)
- CG8492 (uncharacterized protein): implicated, CEA (P{KK100300}unspecified) PMID:24711428
- CG9095 (uncharacterized protein): marker via orthology, IEA based on CD46 (Hsa)
- cysu (Curly Su): marker via orthology, IEA based on MPO (Hsa)
- dome (domeless): implicated, CEA (P{UAS-dome.ΔCYT}unspecified) PMID:25880195
- G9a (G9a): implicated, CEA (G9a<DD2>) PMID:25880195; CEA (G9a<DD3>) PMID:25880195
- GluRIA (Glutamate receptor IA): marker via orthology, IEA based on Gria1 (Rno)
- GluRIB (Glutamate receptor IB): marker via orthology, IEA based on Gria1 (Rno)
- Hml (Hemolectin): marker via orthology, IEA based on MUC5AC (Hsa)
- Hr96 (Hormone receptor-like in 96): implicated via orthology, IEA based on VDR (Hsa)
- Lerp (lysosomal enzyme receptor protein): implicated via orthology, IEA based on Igf2r (Rno)
- Meltrin (meltrin): implicated via orthology, IEA based on ADAM33 (Hsa)
- mfas (midline fasciclin): marker via orthology, IEA based on POSTN (Hsa)
- Muc11A (Mucin 11A): marker via orthology, IEA based on MUC1 (Hsa)
- Muc12Ea (Mucin 12Ea): marker via orthology, IEA based on MUC1 (Hsa)
- Nmdar2 (NMDA receptor 2): marker via orthology, IEA based on Grin2a (Rno)
- Nos (Nitric oxide synthase): implicated via orthology, IEA based on NOS2 (Hsa)
- ORMDL (Orosomucoid 1-like): marker via orthology, IEA based on ORMDL3 (Hsa)
- pst (pastrel): implicated, CEA (P{KK105159}unspecified) PMID:24711428
- Pxt (Peroxinectin-like): marker via orthology, IEA based on MPO (Hsa)
- slbo (slow border cells): implicated via orthology, IEA based on Cebpb (Mmu)
- Tehao (tehao): marker via orthology, IEA based on TLR4 (Hsa)
- Tl (Toll): marker via orthology, IEA based on TLR4 (Hsa)
- UbcE2H (Ubiquitin conjugating enzyme E2H): implicated, CEA (P{GD9765}unspecified) PMID:24711428
- Zir (Zizimin-related): implicated via orthology, IEA based on DOCK8 (Hsa)

Further genes annotated to more specific terms (253):
Acer Act42A Act57B Act5C Act79B Act87E Act88F Ald1 Ald2 Ance Ance-2 Ance-3 Ance-4 Ance-5 aph-1 Appl Arf6 arm Arpc5 AstC-R2 Atf6 Atg6 aurA Bap111 bbg
Blimp-1 bnl bsk Btk btl C15 CAH1 CAH3 CAH7 CAH9 Calr cathD CCT2 Cdk5 CG10104 CG10226 CG11034 CG11842 CG11951 CG13744 CG13950 CG14507 CG14866 CG1492 CG1640
CG17124 CG17636 CG18659 CG31445 CG31661 CG31926 CG31928 CG34355 CG41520 CG43366 CG4829 CG4849 CG7560 CG7768 CG8042 CG8197 CG8243 CG8888 CG8891 Cht10 Cht11 Cht2 Cht4 Cht5 Cht7
Cht8 Cht9 conv crc csw CtsL1 CtsL2 CtsL3 CtsL4 CycD CycG Cyp1 Cyp12a4 Cyp12a5 Cyp12b2 Cyp12c1 Cyp12d1-d Cyp12d1-p Cyp12e1 Cyp18a1 Cyp301a1 Cyp303a1 Cyp304a1 Cyp305a1 Cyp49a1
dally Dcp-1 Decay Dh31-R Drice Duox e E(bx) E2f1 Egfr eIF2A eIF4E4 EloA Eph fal Fer3HCH FoxP FucTA fw glob1 Gnf1 Gpxl GstT1 GstT2 GstT3
GstT4 Hasp hec HHEX HLH3B hop Hrb87F Hrb98DE htl Idgf1 if igl Keap1 knk lectin-21Cb lectin-24A lectin-24Db lectin-46Cb LpR1 LpR2 Mapmodulin Marf Mcr Mdr49 Mdr50
Mdr65 Med msn Mvl Myb Myc Myd88 mys N nec nsp1 nsp13 nsp14 nsp15 nsp2 nsp3 nsp5 nsp6 Nup43 Octbeta1R Octbeta2R Octbeta3R Odc1 Odc2 ome
ORF3a ORF6 ORF7a ORF7b Ostgamma p53 Parg Parp1 PEK phtm pix PKD PPP1R15 Prx5 Pten Pvf1 Rac1 Rac2 RagC-D Regnase-1 Rel Rhau RhoGAP92B RpL30 Sap-r
Sec13 SerT Sirup SkpB snoRNA:M Sod2 SP1029 Spn27A Spn28B Spn28Da Spn28Db Spn28Dc Spn28F Spn31A Spn38F Spn42Dd Spn43Aa Spn47C Spn53F Spn55B Spn85F Spn88Ea Spn88Eb spo spok
Src42A Src64B Stat92E Sting superdeath tefu tfc TkR99D Toll-9 Tollo Traf-like Trmt6 Tsf2 Tsp Tsp96F Ube3a Ugt302K1 Ugt35C1 Ugt35E1 Ugt49B2 up vri whd Xbp1 Xpd
XRCC1 zfh1 zfh2

Identifier: DOID:934
Synonyms: Viral Disease; viral diseases; Viral Infection; viral infections; Viral Infectious Diseases; Virus Disease
Parent terms: is a disease by infectious agent
Child terms with annotated genes: adult T-cell leukemia/lymphoma (7); hand, foot and mouth disease (9); respiratory syncytial virus infectious disease (9); viral hepatitis (79); chronic fatigue syndrome (7); DNA Virus Infections (76); Viral Skin Diseases (15); Opportunistic Infections (49); RNA Virus Infections (182); Central Nervous System Viral Diseases (10); Sexually Transmitted Diseases (60); Slow Virus Diseases (16); Tumor Virus Infections (29); Viral Eye Infections (2); Arbovirus Infections (7)
